# GTF2IRD1 (GTF2I repeat domain containing 1)

Organism: Homo sapiens
Source: ChEA3 tissue library, muscle
Content: genes co-expressed with the factor in samples of this tissue

Co-expressed genes (299):
MKNK2, MAST2, PCNT, TACC2, KLHL30, RYR1, TBC1D8, KIAA1217, ZXDC, RILPL1, ALPK3, RPTOR, MYO18B, POLR3E, TPO, SCN4A, STAG3, SMYD4, OBSCN, DAPK2, SPTB, ABLIM2, TPPP, ACACB, ZBTB16,
CECR2, EPS15L1, HDAC4, MYO18A, SLC22A5, CASTOR3P, CAND2, RORC, ZNF592, BAG3, CAMSAP1, ADCY2, MCF2L, SPEG, SVIL, CLTCL1, FBXO31, TRIM63, ATP1A2, INSR, TRAPPC9, MAPT, LPIN1, MAVS, IL6R,
P2RY2, ASB2, SEMA4D, CACNA1S, KCNJ11, PER1, MAU2, ASPSCR1, CRY2, SOX13, CES3, EEF2K, ZNF213, TFEB, STAT5B, FLII, C10orf71, ZNF423, EEPD1, IP6K3, DGKZ, CAMK2B, UBOX5, CLCN4, MYOM2,
MYH14, MEF2D, ALDH1L1, FHIP1A, USP2, CASTOR2, RANBP10, ADPRHL1, NOS1, PNPLA7, SMTNL2, TOM1, ARHGEF10L, USP19, STYXL2, WHAMM, KAT8, PLA2G4C, LARP4B, CLUH, CTB-50L17.14, RNF157, WIPF3, MYPN, TRIM54,
FEM1A, TP63, ZBTB43, KIF1C, NODAL, FAM53B, MLXIP, TMEM164, CYTH1, FAM193A, KLF15, PDE7A, CELSR2, NRAP, DIP2C, PRODH, MLYCD, CEP68, TRPV1, PTCD1, SLC47A1, CNNM3, DPF3, EYA4, PTPN3,
CORO6, ZCCHC2, ARRDC2, TNRC6C, GPHN, RNF123, OGDH, PLIN5, COQ8A, OTUD7B, FYCO1, UBE2QL1, CPT1B, EEF1A2, NFATC1, NPLOC4, FBXO42, PADI2, RXRA, KLHL40, CYREN, PFKM, TMCC1, JPH1, ZHX2,
PACSIN3, RBFOX1, TCEA3, GTF2IRD2B, KCNT1, ATP2A1, THRB, PRPF40B, PYGM, ANKRD39, PARVB, CEP85, TMEM120B, MYF6, SLC2A4, YY1AP1, HOOK2, ZNF710, EZH1, MAP4, ACSS2, LONRF2, TADA2B, RALGAPA2, MLLT6,
PRKN, AFF1, ZZEF1, MYO7A, MTMR3, TTLL11, PPARA, PHF20, MAP3K14, BCL6, DGKD, KLHL21, TRIM72, BIN1, DCAF8, RREB1, GPR157, CASZ1, RPAP1, NEURL1, KLHL33, MYLK2, MOCS1, KANSL3, SLC27A1,
RGS9BP, DOP1B, AGPAT3, NT5C1A, PHF2, DYSF, PDK4, SRL, RGMA, SFMBT1, SPTBN4, ATP6V0A1, PERM1, STIM1, CIPC, C1orf21, UBAP1L, HHATL, CDK5RAP2, TMEM201, MTUS1, TBX15, SLC29A2, CRYAB, SATB1,
MYBPC2, ASB8, POU6F1, TNNT1, USP13, AMER1, LRRC2, LONRF3, SLC25A42, AKAP1, SOCS7, UCN, MAPK12, TBC1D4, STAG3L3, PDE4DIP, FBXO34, CLCN1, PACS2, PPARGC1A, ABCC5, SH3RF2, DENND4B, ANKRD23, PDLIM3,
FN3K, RAD23A, DPEP2, LIMCH1, C19orf47, TCAP, KIF1B, WNK2, SLC28A1, UBAC1, DGLUCY, KALRN, LARGE1, ALS2CL, ANKRD9, KSR1, LRRC30, SLC19A2, MBP, PPP1R3F, IPO13, RAF1, THAP4, RASGRP3, CLIP1,
RASA4, RPUSD4, PARP6, RERE, DNAJB5, MLIP, PLCD4, ZNF142, MYBPC1, CFAP61, COBL, PRDM15, TRDN, ART3, PCBD2, SNN, ACSS1, TXLNB, ECPAS, HSPB8, NEU3, TOB2, CACNB1, PHKG1
